Organism: Homo sapiens
Source: Enrichr library CellMarker Augmented 2021
Set type: marker genes of a cell type
Resource: http://biocc.hrbmu.edu.cn/CellMarker/

Genes (98):
CLEC10A, CALCRL, CSF1R, SCARF1, MMRN1, C1QA, HLA-DPB1, VWF, GIMAP5, FLT1, TPSAB1, ADGRF5, GIMAP8, ALDH2, TEK, FHL5, A2M, MRC1, CLEC9A, VSIG4, SHROOM4, RAMP3, ESAM, GGT5, SHE,
AIF1, CLEC1A, SPARCL1, RNASE1, SIGLEC1, ECSCR, GIMAP4, TIE1, ERG, ACKR1, CD74, MS4A7, TMEM176A, ROBO4, NOTCH4, FOLR2, GBP4, ADCY4, PECAM1, FAM107A, CLEC14A, GJA4, CD163, CD34, MYH11,
CPA3, ACVRL1, FGL2, CD93, KDR, STAB1, ARHGEF15, SLA, CDH5, HLA-DRA, ZNF366, TMEM176B, MS4A4A, MPEG1, MS4A6A, GIMAP6, LYZ, ITGA9, SERPING1, HLA-DPA1, CYYR1, CCL14, PLVAP, TDRD10, C1QC,
IRAK3, SLC40A1, GIMAP1, C1QB, EMCN, SELP, F13A1, PROM1, LYVE1, HPGDS, TYROBP, FCGR3A, SLCO2B1, GIMAP7, CCL21, CLDN5, MYCT1, TPSB2, HBB, LCP2, FGD5, SELE, APLNR

Gene set: Endoderm Progenitor cell:Adipose Tissue
